Disease: primary hyperoxaluria
Species: Homo sapiens
Database: Alliance of Genome Resources disease annotations
Description: A carbohydrate metabolic disorder characterized by impaired glyoxylate metabolism resulting in accumulation of oxalate throughout the body typically manifesting as kidney and bladder stones.
Identifier: DOID:2977
Synonyms: primary hyperoxalurias; primary oxalosis; primary oxaluria; primary oxalurias
Parent terms: is a carbohydrate metabolic disorder; is a Hyperoxaluria
Child terms with annotated genes: primary hyperoxaluria type 1 (1); primary hyperoxaluria type 2 (1); primary hyperoxaluria type 3 (1)
Evidence codes: IAGP association of genotype and phenotype; IEA electronic annotation

Associated genes (3):
- AGXT (alanine--glyoxylate aminotransferase): implicated via orthology, IEA based on AGX1 (Sce)
- GRHPR (glyoxylate and hydroxypyruvate reductase): implicated, IAGP PMID:10484776
- HOGA1 (4-hydroxy-2-oxoglutarate aldolase 1): implicated via orthology, IEA based on Hoga1 (Mmu)
